# lipid phosphorylation

Organism: Macaca mulatta
Source: Gene Ontology annotations
Aspect: biological process
Evidence codes: IEA electronic annotation

The process of introducing one or more phosphate groups into a lipid, any member of a group of substances soluble in lipid solvents but only sparingly soluble in aqueous solvents.

Genes annotated directly: involved in, IEA (8):
- DGKQ (diacylglycerol kinase theta)
- DGKG (diacylglycerol kinase gamma)
- DGKE (diacylglycerol kinase epsilon)
- DGKB (diacylglycerol kinase beta)
- DGKD (diacylglycerol kinase delta)
- DGKA (diacylglycerol kinase alpha)
- DGKI (diacylglycerol kinase iota)
- DGKZ (diacylglycerol kinase zeta)

Identifier: GO:0046834
Parent terms: is a phosphorylation; is a lipid modification
